positive regulation of DNA repair
Caenorhabditis elegans, Gene Ontology annotations

Any process that activates or increases the frequency, rate or extent of DNA repair.

Identifier: GO:0045739
Synonyms: up regulation of DNA repair; up-regulation of DNA repair; upregulation of DNA repair
Parent terms: is a regulation of DNA repair; is a positive regulation of response to stimulus; is a positive regulation of DNA metabolic process
Regulates: positively regulates DNA repair
Child terms with annotated genes: positive regulation of double-strand break repair (17)
Aspect: biological process
Evidence codes: IBA biological aspect of ancestor; IMP mutant phenotype

Genes annotated directly (2):
- eya-1 (Protein phosphatase eya-1): involved in, IBA
- pcn-1 (Proliferating cell nuclear antigen): involved in, IMP PMID:22091407

Complexes and other annotated entities (1):
- PCNA homotrimer: involved in, IMP PMID:22091407

Further genes annotated to more specific terms (17):
- brc-1 (Breast cancer type 1 susceptibility protein homolog;RING-type E3 ubiquitin transferase BRCA1)
- brd-1 (BRCA1-associated RING domain protein 1)
- dpff-1 (Zinc finger protein dpff-1)
- ham-3 (SWI/SNF chromatin-remodeling accessory subunit 1)
- let-526 (ARID domain-containing protein)
- nmad-1 (DNA N6-methyl adenine demethylase)
- pbrm-1 (Bromo domain-containing protein;HMG box domain-containing protein)
- phf-10 (PHD finger protein 10;PHD-type domain-containing protein)
- snfc-5 (SWI/SNF Subunit INI1 DNA binding domain-containing protein)
- swsn-1 (SANT domain-containing protein;SWI/SNF complex subunit SMARCC2;SWIRM-assoc_1 domain-containing protein)
- swsn-2.2 (SWI/SNF chromatin-remodeling accessory subunit 2)
- swsn-3 (HMG box domain-containing protein)
- swsn-4 (SWI/SNF chromatin remodeling complex core catalytic subunit swsn-4)
- swsn-6 (Actin-related protein 4)
- swsn-7 (ARID domain-containing protein;SWI/SNF chromatin remodeling complex subunit swsn-7)
- swsn-9 (Bromo domain-containing protein)
- wapl-1 (WAPL domain-containing protein;Wings apart-like protein homolog 1)
